Organism: Homo sapiens
Source: Harmonizome dataset HMDB Metabolites of Enzymes
Set type: metabolite
Association: protein-metabolite associations by manual literature curation
Measurement: association by literature curation

Genes (34):
CETP, PNLIPRP1, CPT2, LIPA, LPL, APOC3, PNPLA3, APOA4, CPT1A, CD36, PNPLA4, MOGAT1, CEL, MTTP, CES1, APOE, PNLIP, APOA5, MOGAT3, LIPF, PLB1, SLC27A1, LIPE, MOGAT2, APOA1,
DGAT2, DGAT1, MGLL, LIPC, PNLIPRP2, APOB, CPT1B, LIPG, P4HB

Set: TG(14:1(9Z)/22:0/20:4(8Z,11Z,14Z,17Z))
Link: http://www.hmdb.ca/metabolites/HMDB47857
